# Brain expression cluster 9: Non-specific - Receptor signaling

Organism: Homo sapiens
Source: Human Protein Atlas

Genes (275):
OR52N5, HDAC8, ENSG00000283208, OR56A1, SLC14A2, XRCC2, NLRP10, MCPH1, CTSO, ZNF736, SLC25A53, OR2T12, ZNF233, PPM1N, CCDC39, TBC1D8B, CKAP2L, NMNAT3, WFDC8, ALG11, INSL6, OR5A2, MAGEA10, IGFL4, PFN4,
CTSV, TAS2R50, NFILZ, ENSG00000285749, FABP2, OR5H14, OR1I1, MORC4, FOXL2NB, USP17L4, POTEB3, IRAK1BP1, TRAPPC3L, C9orf57, ZRANB2, CPN2, INSL4, OR2L3, OR6B1, ZBTB24, PDE6C, GGT6, FAM76A, OR52N1, DUXA,
NFX1, ZSCAN10, MEP1B, FAM111B, OR7D2, DYNAP, PTTG2, OR52K1, POU5F2, MUC20, CDKL2, C9orf153, TAS2R13, CTCFL, TRNT1, GTF2H2C, LCLAT1, OR7C1, ASB3, TAS2R10, ZPBP2, SLFN12L, RNASEL, UGT3A1, ROPN1,
OR5AS1, METTL8, GLIPR1L2, OR2AP1, ABCG8, TRIM49D1, OR8A1, DTD1, NCAPH, INTU, OR2AT4, RPAP2, C21orf140, UGT1A1, ACOXL, SEMA3A, G2E3, WFDC11, ZNF883, OR5A1, TTI1, SEC31B, ERCC6L2, TYW5, OR2M4,
TMEM212, PIGN, CHP2, CYP3A5, HACD4, CTSE, ZNF277, OR2AG1, SPINK9, CCDC169, CFHR3, OR10G4, TIGD1, HTR3E, OR1C1, DCD, OR10A6, CRIPT, TAF1D, HTN3, CASR, FKBP7, HYAL4, DEPDC4, TAT,
NPIPB8, OR6Y1, APELA, NUP37, IGFL3, OR2A5, OR14J1, FAM241A, POLE2, UTS2B, OR56B2, DNAJC28, C17orf100, ZNF490, CEP290, LINS1, ZNF429, TSHR, CCDC172, ZBP1, NIT2, ENSG00000258989, OR56A4, GOLGA6L7, ZNF37A,
NEU3, RPL3L, SLC5A12, XKR9, FAM186A, CSRP3, ESCO2, OR1A1, OR52E4, GNAT1, WFDC12, KIAA1328, FAM90A24, PATE4, HTRA4, BRDT, TMEM236, OR2T6, UGGT2, ZRANB3, NSUN3, ENSG00000284732, FAM90A11, ODF2L, ZNF2,
KIFC3, RAD50, C3orf85, CCDC144A, NHLRC1, FCRL2, CALHM5, CCDC102B, ZSCAN30, OR1D2, OR2L8, VPS35, CEP43, PARP15, POLR1G, SLC28A2, COX18, ZNF345, TMEM161B, PYY, ADH4, DUSP11, METTL15, FAM228A, BRIP1,
SETSIP, MICA, OR4P4, CCER2, OR2V1, NOPCHAP1, ERCC8, ENSG00000285382, OR6C74, SPINK8, ZNF480, GSG1, OR2G6, ALDH8A1, OR4F3, FASLG, IL3, DEFB109B, MTRFR, SLC22A25, UBAP1L, ROPN1B, TMEM40, C4orf36, ZFP64,
KLRD1, FRK, PSMG2, CLEC4E, WDPCP, POTEM, INTS2, P2RY10, ULBP3, CTXND2, OR2L2, NXNL2, OR2L5, DDX4, GADL1, SEPTIN14, PUS7L, RAX2, CLN5, SLC5A1, ENSG00000260371, OLAH, CWC27, OR6C4, TTC14,
CCDC171, MAB21L3, OR5AN1, HEMGN, SLC9A4, ATP9B, TARBP1, TEX35, ANKRD36B, HEATR5B, SULT1B1, SERPINA10, OR2AK2, EPPIN, LHFPL5, OR2M3, PAPOLG, ZNF140, ZCWPW2, TSPYL6, ZNF649, TRIM22, ARHGAP28, OR2T33, TMEM138
